Organism: Mus musculus
Source: MSigDB 2026.2.Mm, Mammalian Phenotype Ontology

Members (5):
- Myo6 (myosin VI)
- Kcne1 (potassium voltage-gated channel, Isk-related subfamily, member 1)
- Eya1 (EYA transcriptional coactivator and phosphatase 1)
- Pax2 (paired box 2)
- Slc12a7 (solute carrier family 12, member 7)

Gene list: MP_ABSENT_ORGAN_OF_CORTI
absence of the highly specialized epithelium in the floor of the ductus cochlearis
Exact source: MP:0000044
